# circulatory system development

Organism: Danio rerio
Source: Gene Ontology annotations
Aspect: biological process
Further genes annotated only to more specific terms: 683
Evidence codes: IBA biological aspect of ancestor; IEA electronic annotation; IGI genetic interaction; IMP mutant phenotype; ISS sequence or structural similarity

The process whose specific outcome is the progression of the circulatory system over time, from its formation to the mature structure. The circulatory system is the organ system that passes nutrients (such as amino acids and electrolytes), gases, hormones, blood cells, etc. to and from cells in the body to help fight diseases and help stabilize body temperature and pH to maintain homeostasis.

Genes annotated directly (9):
- rbm24b (RNA binding motif protein 24b): acts upstream of or within, IGI with ZFIN:ZDB-MRPHLNO-120111-1, ZFIN:ZDB-MRPHLNO-120111-2 PMID:22011202
- hey1 (hes related family bHLH transcription factor with YRPW motif 1): involved in, IBA
- hey2 (hes related family bHLH transcription factor with YRPW motif 2): involved in, IBA
- nxn (nucleoredoxin): involved in, ISS
- ubiad1 (UbiA prenyltransferase domain containing 1): acts upstream of or within, IMP PMID:23374346 | involved in, IMP PMID:23374346; IMP PMID:23533172
- rbm24a (RNA binding motif protein 24a): acts upstream of or within, IGI with ZFIN:ZDB-MRPHLNO-120111-1, ZFIN:ZDB-MRPHLNO-120111-2 PMID:22011202
- slc2a10 (solute carrier family 2 member 10): acts upstream of or within, IMP PMID:22116938 | involved in, IBA; IEA
- slc2a12 (solute carrier family 2 member 12): involved in, IBA
- med23 (mediator complex subunit 23): acts upstream of or within, IMP PMID:22972934

Genes annotated directly: involved in, IEA (21):
- admp (anti-dorsalizing morphogenic protein)
- bmp10l (bone morphogenetic protein 10, like)
- gdf2 (growth differentiation factor 2)
- gdf3 (growth differentiation factor 3)
- gdf5 (growth differentiation factor 5)
- gdf6a (growth differentiation factor 6a)
- gdf6b (growth differentiation factor 6b)
- gdf7 (growth differentiation factor 7)
- hspg2 (heparan sulfate proteoglycan 2)
- isl1a (ISL LIM homeobox 1a)
- isl2a (ISL LIM homeobox 2a)
- isl2b (ISL LIM homeobox 2b)
- notch1a (notch receptor 1a)
- notch1b (notch receptor 1b)
- sema3aa (sema domain, immunoglobulin domain (Ig), short basic domain, secreted, (semaphorin) 3Aa)
- sema3ab (sema domain, immunoglobulin domain (Ig), short basic domain, secreted, (semaphorin) 3Ab)
- sema3b (sema domain, immunoglobulin domain (Ig), short basic domain, secreted, (semaphorin) 3B)
- sema3c (sema domain, immunoglobulin domain (Ig), short basic domain, secreted, (semaphorin) 3C)
- sema3d (sema domain, immunoglobulin domain (Ig), short basic domain, secreted, (semaphorin) 3D)
- si:dkey-49n23.1 (si:dkey-49n23.1)
- wt1b (WT1 transcription factor b)

Identifier: GO:0072359
Parent terms: is a system development; is a animal gross anatomical part developmental process
Child terms with annotated genes: vasculature development (337); heart development (430)
